Organism: Homo sapiens
Source: Harmonizome dataset GeneRIF Biological Term Annotations
Set type: biological term
Association: gene-biological term associations from literature-supported statements describing functions of genes
Measurement: association by literature curation

Genes (33):
- TREX1 (three prime repair exonuclease 1)
- IFNG (interferon gamma)
- TFPI (tissue factor pathway inhibitor)
- JUP (junction plakoglobin)
- CTH (cystathionine gamma-lyase)
- HLA-B (major histocompatibility complex, class I, B)
- MYH6 (myosin heavy chain 6)
- LCN2 (lipocalin 2)
- PTX3 (pentraxin 3)
- DMD (dystrophin)
- HGF (hepatocyte growth factor)
- CCL2 (C-C motif chemokine ligand 2)
- RNASEH2B (ribonuclease H2 subunit B)
- FAS (Fas cell surface death receptor)
- SPP1 (secreted phosphoprotein 1)
- MMP9 (matrix metallopeptidase 9)
- CXADR (CXADR cell adhesion molecule)
- CTLA4 (cytotoxic T-lymphocyte associated protein 4)
- DAG1 (dystroglycan 1)
- IFNGR1 (interferon gamma receptor 1)
- MIR148A (microRNA 148a)
- TSPO (translocator protein)
- NPPB (natriuretic peptide B)
- MMP2 (matrix metallopeptidase 2)
- F3 (coagulation factor III, tissue factor)
- TXN (thioredoxin)
- CD4 (CD4 molecule)
- MIR155 (microRNA 155)
- IL6 (interleukin 6)
- HLA-DQB1 (major histocompatibility complex, class II, DQ beta 1)
- IFNGR2 (interferon gamma receptor 2)
- THBS2 (thrombospondin 2)
- CD274 (CD274 molecule)

Gene set: myocarditis
An extrinsic cardiomyopathy that is characterized as an inflammation of the heart muscle. (Human Disease Ontology, DOID_820)
